# heart septal defect

Organism: Mus musculus
Source: Alliance of Genome Resources disease annotations
Evidence codes: IEA electronic annotation

Abnormalities in any part of the HEART SEPTUM resulting in abnormal communication between the left and the right chambers of the heart. The abnormal blood flow inside the heart may be caused by defects in the ATRIAL SEPTUM, the VENTRICULAR SEPTUM, or both.

Associated genes (6):
- Mtrr (5-methyltetrahydrofolate-homocysteine methyltransferase reductase): implicated via orthology, IEA based on MTRR (Hsa)
- Nkx2-6 (NK2 homeobox 6): implicated via orthology, IEA based on NKX2-6 (Hsa)
- Creld1 (cysteine-rich with EGF-like domains 1): implicated via orthology, IEA based on CRELD1 (Hsa)
- Bmpr2 (bone morphogenetic protein receptor type 2): implicated via orthology, IEA based on BMPR2 (Hsa)
- Tbx2 (T-box 2): implicated via orthology, IEA based on TBX2 (Hsa)
- Nkx2-5 (NK2 homeobox 5): implicated via orthology, IEA based on NKX2-5 (Hsa)

Further genes annotated to more specific terms (61):
- Actc1 (actin, alpha, cardiac muscle 1)
- avc2
- avc3
- Bcor (BCL6 interacting corepressor)
- Bmp10 (bone morphogenetic protein 10)
- Bmp4 (bone morphogenetic protein 4)
- Ccdc22 (coiled-coil domain containing 22)
- Ccn1 (cellular communication network factor 1)
- Cfc1 (cryptic, EGF-CFC family member 1)
- Cited2 (Cbp/p300-interacting transactivator, with Glu/Asp-rich carboxy-terminal domain, 2)
- Dnah11 (dynein, axonemal, heavy chain 11)
- Dnah5 (dynein, axonemal, heavy chain 5)
- Dock1 (dedicator of cytokinesis 1)
- Dpysl5 (dihydropyrimidinase-like 5)
- Ece1 (endothelin converting enzyme 1)
- Ephb4 (Eph receptor B4)
- Evc (EvC ciliary complex subunit 1)
- Fgf8 (fibroblast growth factor 8)
- Flt4 (FMS-like tyrosine kinase 4)
- Gata4 (GATA binding protein 4)
- Gata5 (GATA binding protein 5)
- Gata6 (GATA binding protein 6)
- Gja1 (gap junction protein, alpha 1)
- Gja5 (gap junction protein, alpha 5)
- Glyr1 (glyoxylate reductase 1 homolog (Arabidopsis))
- Hey2 (hairy/enhancer-of-split related with YRPW motif 2)
- Hira (histone cell cycle regulator)
- Ift172 (intraflagellar transport 172)
- Igf2 (insulin-like growth factor 2)
- Invs (inversin)
- Isl1 (ISL1 transcription factor, LIM/homeodomain)
- Jag1 (jagged 1)
- l11Jus16
- Mdfic (MyoD family inhibitor domain containing)
- Mks1 (MKS transition zone complex subunit 1)
- Mmp9 (matrix metallopeptidase 9)
- Mthfd1 (methylenetetrahydrofolate dehydrogenase (NADP+ dependent), methenyltetrahydrofolate cyclohydrolase, formyltetrahydrofolate synthase)
- Mthfr (methylenetetrahydrofolate reductase)
- Myh6 (myosin, heavy polypeptide 6, cardiac muscle, alpha)
- Nfatc1 (nuclear factor of activated T cells, cytoplasmic, calcineurin dependent 1)
- Nr1d2 (nuclear receptor subfamily 1, group D, member 2)
- Nrp1 (neuropilin 1)
- Ntf3 (neurotrophin 3)
- Phc1 (polyhomeotic 1)
- Popdc1 (popeye domain cAMP effector 1)
- Ptcra (pre T cell antigen receptor alpha)
- Ptpn11 (protein tyrosine phosphatase, non-receptor type 11)
- Recql4 (RecQ protein-like 4)
- Sall4 (spalt like transcription factor 4)
- Sos1 (SOS Ras/Rac guanine nucleotide exchange factor 1)
- Srcap (Snf2-related CREBBP activator protein)
- Tbx1 (T-box 1)
- Tbx20 (T-box 20)
- Tbx5 (T-box 5)
- Tcf21 (transcription factor 21)
- Tll1 (tolloid-like)
- Txnl4a (thioredoxin-like 4A)
- Vps35l (VPS35 endosomal protein sorting factor like)
- vsd
- Washc5 (WASH complex subunit 5)
- Zfpm2 (zinc finger protein, multitype 2)

Identifier: DOID:1681
Synonyms: cardiac septal defects; congenital heart septal defects; congenital septal defect of heart; heart septal defects; septal defect
Parent terms: is a congenital heart disease
Child terms with annotated genes: syndromic microphthalmia 2 (1); ventricular septal defect (48); atrial heart septal defect (35)
